GO term: pyrimidine nucleoside biosynthetic process
Species: Rattus norvegicus
Database: Gene Ontology annotations
Description: The chemical reactions and pathways resulting in the formation of one of a family of organic molecules consisting of a pyrimidine base covalently bonded to a sugar ribose (a ribonucleoside) or deoxyribose (a deoxyribonucleoside).
Identifier: GO:0046134
Synonyms: pyrimidine nucleoside anabolism; pyrimidine nucleoside biosynthesis; pyrimidine nucleoside formation; pyrimidine nucleoside synthesis
Parent terms: is a pyrimidine nucleoside metabolic process; is a nucleoside biosynthetic process; is a pyrimidine-containing compound biosynthetic process
Child terms with annotated genes: pyrimidine deoxyribonucleoside biosynthetic process (2); pyrimidine ribonucleoside biosynthetic process (1)
Aspect: biological process
Evidence codes: IDA direct assay

Genes annotated directly (1):
- Cad (carbamoyl-phosphate synthetase 2, aspartate transcarbamylase, and dihydroorotase): involved in, IDA PMID:2803258

Further genes annotated to more specific terms (3):
Cda, Tk1, Dtymk
